# Prednisolone Metabolism Pathway

Organism: Mus musculus
Source: PathWhiz, Enrichment Map gene sets
Note: members projected from human orthologs

Genes (2):
- Hsp90aa1 (heat shock protein 90, alpha (cytosolic), class A member 1)
- Nr3c1 (nuclear receptor subfamily 3, group C, member 1)

Identifier: PW000608
